Organism: Schizosaccharomyces pombe
Source: Gene Ontology annotations
Aspect: biological process
Evidence codes: ISS sequence or structural similarity

Genes annotated directly (1):
- mug86 (acetate transmembrane transporter): involved in, ISS

GO term: plasma membrane acetate transport
The directed movement of acetate across a plasma membrane.
Identifier: GO:0006847
Parent terms: is a acetate transmembrane transport
